Organism: Mus musculus
Source: Gene Ontology annotations
Aspect: biological process
Evidence codes: IMP mutant phenotype; ISO sequence orthology

Genes annotated directly (2):
- Ptger4 (prostaglandin E receptor 4 (subtype EP4)): involved in, ISO
- Zp3 (zona pellucida glycoprotein 3): involved in, IMP PMID:18420282; IMP PMID:20382503

GO term: positive regulation of antral ovarian follicle growth
Any process that activates or increases the frequency, rate or extent of antral ovarian follicle growth.
Identifier: GO:2000388
Parent terms: is a positive regulation of developmental growth; is a positive regulation of reproductive process; is a regulation of antral ovarian follicle growth
Regulates: positively regulates antral ovarian follicle growth
